Organism: Homo sapiens
Source: miEAA, GO Annotations indirect mature

microRNAs (52):
hsa-miR-181c-5p, hsa-miR-5186, hsa-miR-92a-3p, hsa-miR-455-3p, hsa-miR-6086, hsa-miR-6134, hsa-miR-487a-5p, hsa-miR-4492, hsa-miR-5001-5p, hsa-miR-6832-5p, hsa-miR-4311, hsa-miR-558, hsa-miR-92b-3p, hsa-miR-487b-5p, hsa-miR-4743-5p, hsa-miR-3689d, hsa-miR-6499-3p, hsa-miR-140-3p, hsa-miR-6880-5p, hsa-miR-3160-3p, hsa-miR-3692-3p, hsa-miR-762, hsa-miR-1227-3p, hsa-miR-18a-3p, hsa-miR-6851-5p,
hsa-miR-335-5p, hsa-miR-7847-3p, hsa-miR-6840-3p, hsa-miR-6855-5p, hsa-miR-181d-5p, hsa-miR-124-3p, hsa-miR-181b-5p, hsa-miR-4498, hsa-miR-409-5p, hsa-miR-4781-3p, hsa-miR-665, hsa-miR-377-5p, hsa-miR-197-3p, hsa-miR-4716-5p, hsa-miR-148b-3p, hsa-miR-6516-5p, hsa-miR-20a-5p, hsa-miR-4487, hsa-miR-423-3p, hsa-miR-2115-3p, hsa-miR-3170, hsa-miR-331-3p, hsa-miR-6890-5p, hsa-miR-181a-5p, hsa-miR-4262,
hsa-miR-193b-5p, hsa-miR-550b-2-5p

microRNA set: phosphatidylcholine flippase activity (GO:0140345)
